# microtubule-severing ATPase activity (GO:0008568)

Organism: Caenorhabditis elegans
Source: WormEnrichr library GO Molecular Function GeneRIF
Set type: genes linked to the term through PubMed papers that mention both

Genes (10):
cul-2, cul-3, mbk-2, mei-1, mei-2, mel-26, ppfr-1, spas-1, tba-5, unc-89
